# epigenetic regulation of gene expression

Organism: Arabidopsis thaliana
Source: Gene Ontology annotations
Aspect: biological process
Evidence codes: IBA biological aspect of ancestor; IDA direct assay; IEA electronic annotation; IEP expression pattern; IGI genetic interaction; IMP mutant phenotype; NAS non-traceable author statement; TAS traceable author statement

A process that modulates the frequency, rate or extent of gene expression through chromatin remodeling either by modifying higher order chromatin fiber structure, nucleosomal histones, or cytosine methylation of DNA. Once established, this regulation may be maintained over many cell divisions. It can also be heritable in the absence of the instigating signal.

Genes annotated directly (85):
- ATXR2 (histone-lysine N-methyltransferase ATXR2): acts upstream of or within positive effect, IMP PMID:29184030 | involved in, IBA
- PRMT4B (protein arginine methyltransferase 4B): involved in, IMP PMID:27676073
- AT3G20280 (RING/FYVE/PHD zinc finger superfamily protein): involved in, NAS PMID:36471048
- LEC1 (Histone superfamily protein): acts upstream of or within, IMP PMID:29072296
- AT5G63080 (2-oxoglutarate (2OG) and Fe(II)-dependent oxygenase superfamily protein): involved in, IDA PMID:22483719
- MOS1 (modifier of snc1): acts upstream of or within, IMP PMID:20439546 | involved in, IBA
- SDG29 (SET domain group 29): acts upstream of or within, IGI with SDG14, SDG16 PMID:28550207 | involved in, IEA
- CHC1 (SWIB/MDM2 domain superfamily protein): involved in, NAS PMID:36471048
- EDM2 (ENHANCED DOWNY MILDEW 2): acts upstream of or within, IMP PMID:30407670 | involved in, IMP PMID:23609044; IMP PMID:27697902; IMP PMID:32925902; IDA PMID:33438356; 1 more
- AT3G52250 (Duplicated homeodomain-like superfamily protein): acts upstream of or within, IMP PMID:27930340; IMP PMID:32732349
- CHR1 (chromatin remodeling 1): involved in, IMP PMID:17082818
- FVE (Transducin family protein / WD-40 repeat family protein): involved in, IMP PMID:29314758; IEA
- DRM2 (domains rearranged methyltransferase 2): acts upstream of or within, IMP PMID:12151602; IMP PMID:16839879
- GIF3 (GRF1-interacting factor 3): involved in, NAS PMID:36471048
- EFS (histone-lysine N-methyltransferase): acts upstream of or within, IMP PMID:19174535
- AT3G52100 (RING/FYVE/PHD-type zinc finger family protein): involved in, NAS PMID:36471048
- ARP4 (actin-related protein 4): involved in, NAS PMID:36471048
- ATCHR12 (SNF2/Brahma-type chromatin-remodeling protein CHR12): involved in, NAS PMID:36471048
- EIN2 (NRAMP metal ion transporter family protein): involved in, IMP PMID:28874528
- DRD1 (SNF2 domain-containing protein / helicase domain-containing protein): acts upstream of or within, IMP PMID:15120073
- AT5G27650 (Tudor/PWWP/MBT superfamily protein): acts upstream of or within, IGI with AT3G09670, AT5G27650, AT5G40340 PMID:29314758 | involved in, IMP PMID:29314758; IEA
- NFC5 (nucleosome/chromatin assembly factor group C5): involved in, IMP PMID:29314758; IEA
- SUVH5 (SU(VAR)3-9 homolog 5): acts upstream of or within, TAS PMID:11691919
- IBM1 (Transcription factor jumonji (jmjC) domain-containing protein): involved in, IMP PMID:27697902
- SUVH3 (histone-lysine N-methyltransferase, H3 lysine-9 specific SUVH3-like protein): acts upstream of or within, TAS PMID:11691919
- AT1G32730 (electron carrier/iron ion-binding protein): involved in, NAS PMID:36471048
- SYD (P-loop containing nucleoside triphosphate hydrolases superfamily protein): acts upstream of or within, IMP PMID:17293567 | involved in, NAS PMID:36471048
- AT5G07980 (dentin sialophosphoprotein-like protein): involved in, NAS PMID:36471048
- GIF2 (GRF1-interacting factor 2): involved in, NAS PMID:36471048
- OTLD1 (OTU-like cysteine protease family protein): involved in, IMP PMID:28703681
- SUVH2 (SU(VAR)3-9 homolog 2): acts upstream of or within, TAS PMID:11691919; IMP PMID:15775980
- EMF1 (embryonic flower 1 (EMF1)): involved in, IMP PMID:23632855
- AT3G09670 (Tudor/PWWP/MBT superfamily protein): acts upstream of or within, IGI with AT3G09670, AT5G27650, AT5G40340 PMID:29314758 | involved in, IMP PMID:29314758
- SDG2 (SET domain protein 2): acts upstream of or within negative effect, IMP PMID:31429787 | involved in, IBA
- ATX1: involved in, IMP PMID:17881378; IDA PMID:18375658; IEA
- AT3G03460 (mediator of RNA polymerase II transcription subunit-like protein): involved in, NAS PMID:36471048
- RFC1 (replication factor C1): acts upstream of or within, IMP PMID:20639449
- SUVH1 (SU(VAR)3-9 homolog 1): acts upstream of or within, TAS PMID:11691919
- VRN5 (Fibronectin type III domain-containing protein): acts upstream of or within, IMP PMID:17114575 | involved in, IEA
- AT4G00990 (Transcription factor jumonji (jmjC) domain-containing protein): acts upstream of or within positive effect, IMP PMID:34197643 | involved in, IMP PMID:28650521
- EIN3 (Ethylene insensitive 3 family protein): involved in, IMP PMID:28874528
- XRN4 (exoribonuclease 4): acts upstream of or within, IMP PMID:16920797
- AT3G63270 (nuclease): involved in, IMP PMID:22837357
- ELF6 (Zinc finger (C2H2 type) family protein / transcription factor jumonji (jmj) family protein): acts upstream of or within, IMP PMID:18467490 | involved in, IMP PMID:25219852; IMP PMID:33107825; IEA
- SDG16 (SET domain protein 16): acts upstream of or within, IGI with SDG14, SDG29 PMID:28550207 | involved in, IEA
- AT1G62310 (transcription factor jumonji (jmjC) domain-containing protein): acts upstream of or within, IMP PMID:32445267
- LIF2 (RNA-binding (RRM/RBD/RNP motifs) family protein): involved in, IMP PMID:21304947
- REF6 (relative of early flowering 6): acts upstream of or within, IMP PMID:18467490 | acts upstream of or within positive effect, IMP PMID:30267471 | involved in, IMP PMID:30778176; IMP PMID:31418686; IDA PMID:33037128; IMP PMID:33107825; 1 more
- ULT1 (Developmental regulator, ULTRAPETALA): involved in, IMP PMID:23632855
- MBD9 (methyl-CPG-binding domain 9): involved in, IDA PMID:19419532
- AT5G06550 (transferring glycosyl group transferase): involved in, IDA PMID:22483719
- SDG21 (SET domain group 21): acts upstream of or within, TAS PMID:11691919
- SHH2 (DNA-BINDING TRANSCRIPTION FACTOR 2): involved in, NAS PMID:36471048
- AT5G55210 (uncharacterized protein): involved in, NAS PMID:36471048
- CHB3 (DNA-binding family protein): involved in, NAS PMID:36471048
- SWI3A (SWITCH/sucrose nonfermenting 3A): involved in, NAS PMID:36471048
- AT5G07940 (dentin sialophosphoprotein-like protein): involved in, NAS PMID:36471048
- AN3 (SSXT family protein): involved in, NAS PMID:36471048
- AT1G09060 (JmjC domain protein JMJ24): acts upstream of or within, IMP PMID:26119694
- AT2G42940 (Putative AT-hook DNA-binding family protein): acts upstream of or within, IMP PMID:23394836
- SWI3C (SWITCH/sucrose nonfermenting 3C): involved in, NAS PMID:36471048
- AT5G17510 (mediator of RNA polymerase II transcription subunit-like protein): involved in, NAS PMID:36471048
- AT5G11470 (bromo-adjacent homology (BAH) domain-containing protein): acts upstream of or within, IGI with IBM1 PMID:24404182 | involved in, IDA PMID:33438356
- BRM (transcription regulatory protein SNF2): acts upstream of or within, IMP PMID:17293567 | involved in, NAS PMID:36471048
- ATX2 (trithorax-like protein 2): involved in, IMP PMID:17881378; IMP PMID:18375658; IEA
- ARP7 (actin-related protein 7): involved in, NAS PMID:36471048
- GEM (GRAM domain family protein): acts upstream of or within, IDA PMID:17450124
- AT4G38495 (chromatin-remodeling complex subunit): involved in, IMP PMID:31418686
- JMJD5 (2-oxoglutarate (2OG) and Fe(II)-dependent oxygenase superfamily protein): acts upstream of or within positive effect, IDA PMID:29923261 | acts upstream of positive effect, IMP PMID:29923261
- AT5G40340 (Tudor/PWWP/MBT superfamily protein): acts upstream of or within, IGI with AT3G09670, AT5G27650, AT5G40340 PMID:29314758 | involved in, IMP PMID:29314758; IEA
- BSH (transcription regulatory protein SNF5, putative (BSH)): involved in, NAS PMID:36471048
- AT3G42660 (transducin family protein / WD-40 repeat family protein): acts upstream of or within, IGI with TFL2 PMID:28428341
- AT1G20670 (DNA-binding bromodomain-containing protein): involved in, NAS PMID:36471048
- LFR (ARM repeat superfamily protein): involved in, NAS PMID:36471048
- AT3G11100 (sequence-specific DNA binding transcription factor): involved in, IMP PMID:27694846
- EMB1135 (RING/FYVE/PHD zinc finger superfamily protein): involved in, IMP PMID:27680998
- SWI3B (switch subunit 3): involved in, NAS PMID:36471048
- SDG14 (SET domain protein 14): acts upstream of or within, IGI with SDG16, SDG29 PMID:28550207 | involved in, IEA
- AT1G05970 (RNA-binding (RRM/RBD/RNP motifs) family protein): acts upstream of or within, IMP PMID:30407670 | involved in, IMP PMID:28808009
- DME (HhH-GPD base excision DNA repair family protein): acts upstream of or within, IDA PMID:16624880 | involved in, IBA
- CHR23 (homeotic protein regulator): involved in, NAS PMID:36471048
- AT3G48480 (Cysteine proteinases superfamily protein): involved in, IGI with IIL1 PMID:38641663
- B160 (protein B160): involved in, IMP PMID:33604650
- SMAP1 (small acidic protein 1): acts upstream of or within, IEP PMID:16923017
- AT1G02740 (MRG family protein): involved in, IMP PMID:25183522

Genes annotated directly: involved in, IBA (22):
DML1, DML2, DML3, ELP1, HD1, HDA05, HDA08, HDA14, HDA15, HDA18, HDA2, HDA6, HDA7, HDA9, MBD02, MBD1, MBD12, MBD3, MBD4, MBD5, MBD6, MBD7

Genes annotated directly: involved in, IEA (8):
AT3G05430, AT5G46910, FIE, TSK, VEL1, VEL2, VEL3, VIN3

Complexes and other annotated entities (3):
- BRAHMA SWI/SNF ATP-dependent chromatin remodeling complex: involved in, NAS PMID:36471048
- SYD-associated SWI/SNF ATP-dependent chromatin remodeling complex: involved in, NAS PMID:36471048
- MINU1/2-associated SWI/SNF ATP-dependent chromatin remodeling complex: involved in, NAS PMID:36471048

Further genes annotated to more specific terms (148):
NERD, DCL2, AT1G63490, MOM, CLF, AT3G43990, AT1G54440, AT3G02890, FHL, DCL4, VIM4, HTA9, UBP5, SWN, CHR34, ETL1, AT5G09540, DRM3, AT3G32330, WDR5a, DCL3, AT3G17712, FIS2, PRHA, WDR5b,
TFL2, FDM4, EDA16, IDN2, FDM5, SUVR4, CYP71, SUVH9, HTA11, CHR42, MSI1, AT5G50780, CMT2, AT2G25120, AT1G28060, HTA7, VIM5, AT4G01180, VIM2, AT4G01780, AT4G17810, FHY1, CHR17, AT1G09320, emb1220,
EBS, chr31, FDM2, AT5G10010, RDM1, AT3G54760, AGO6, HTA13, AT5G16680, ORTHL, HTA12, DRM1, AT3G06520, AT1G05910, FDM1, DNMT2, MEE57, FAS2, EIP9, AGO4, AT1G11100, ROS4, AT3G15120, EMF2, RING1A,
MEE27, AT1G49590, FAS1, AT1G62970, AT2G28240, AT2G16490, FCA, DMS11, MEA, HTA6, HIRA, NAC052, AT5G35910, HTA4, AT4G23120, AT1G18950, MET1, CHR40, PKDM7D, AT4G24970, TASIR-ARF, VIM1, AT1G21610, SUVR2, SUVH4,
ATMS1, AT3G31900, AT3G20010, RAT5, GAMMA-H2AX, RING1B, HAG2, VRN2, AT5G40530, AT4G11560, AT4G08990, KTF1, H2AXA, FPA, VIM3, HTA10, AT4G04260, DMS3, NRPD2A, CMT1, JMJ14, SUVR1, AT5G59390, NAC050, AT3G45880,
AT3G32280, FDM3, CHR38, NRPB9B, AT4G16810, SUVR5, HOG1, SHH1, AT3G29375, EMB2770, HAT3.1, AT1G71730, HTA8, RDM4, DMT2, CPL2, AT3G17740, SHL1, CMT3, ZFP8, HTA2, CHR11, AT1G50410

Identifier: GO:0040029
Synonyms: regulation of gene expression, epigenetic
Parent terms: is a chromatin remodeling; is a regulation of gene expression
Child terms with annotated genes: epigenetic programming of gene expression (8); negative regulation of gene expression, epigenetic (170); positive regulation of gene expression, epigenetic (10)
